Gene set: synaptic transmission, dopaminergic
Species: Homo sapiens
Database: Harmonizome dataset GO Biological Process Annotations 2025
Description: The process of communication from a neuron to another neuron across a synapse using the neurotransmitter dopamine. (Gene Ontology, GO_0001963)
Link: http://amigo.geneontology.org/amigo/term/GO:0001963
Set type: biological process
Association: gene-biological process associations from curated gene annotations
Measurement: association by literature curation

Genes (7):
- TH (tyrosine hydroxylase)
- SLC6A2 (solute carrier family 6 member 2)
- CRH (corticotropin releasing hormone)
- CRHBP (corticotropin releasing hormone binding protein)
- SLC6A3 (solute carrier family 6 member 3)
- DRD5 (dopamine receptor D5)
- SNCA (synuclein alpha)
